Organism: Danio rerio
Source: Gene Ontology annotations
Aspect: molecular function
Evidence codes: ISS sequence or structural similarity

Genes annotated directly (1):
- unc93a (unc-93 homolog A): enables, ISS

GO term: N-acetylglucosamine transmembrane transporter activity
Enables the transfer of N-acetylglucosamine from one side of a membrane to the other. The D isomer of N-acetylglucosamine is a common structural unit of glycoproteins in plants, bacteria and animals; it is often the terminal sugar of an oligosaccharide group of a glycoprotein.
Identifier: GO:0015572
Synonyms: D-GlcNAc transmembrane transporter activity; N-acetyl-D-glucosamine transmembrane transporter activity; N-acetylchitosamine transmembrane transporter activity
Parent terms: is a carbohydrate derivative transmembrane transporter activity
